defense response to fungus
Homo sapiens, Harmonizome dataset GO Biological Process Annotations 2023

Reactions triggered in response to the presence of a fungus that act to protect the cell or organism. (Gene Ontology, GO_0050832)

Link: http://amigo.geneontology.org/amigo/term/GO_0050832
Set type: biological process
Association: gene-biological process associations from curated gene annotations
Measurement: association by literature curation

Genes (30):
CX3CR1, NRG1, PLCG2, FAM3A, NLRP10, CLEC4D, S100A8, GAPDH, RARRES2, RNASE7, DEFB135, DEFB119, GPR15LG, DEFB114, IGF2BP1, CLEC7A, DEFB106A, DEFB4A, CLEC4C, CLEC4E, CARD9, RNASE8, LTF, IL36RN, S100A12,
DEFA4, BCL10, S100A9, CLEC4A, CLEC6A
